Factor: dpl-1 (Transcription factor dpl-1)
Organism: Caenorhabditis elegans
Source: ChIP-Atlas target genes
Method: ChIP-seq peaks within 1 kb of the transcription start site, averaged over public experiments; at most 1,000 genes are listed

Genes ranked by mean peak score (1000):
rpl-35, cdc-48.1, eelo-2, C06A1.6, tasp-1, rnf-113, K01G5.10, ttc-7, ddp-1, rbd-1, T23F6.3, F59A6.11, set-21, rpl-7A, fbxa-90, efl-1, tra-3, dld-1, nspg-9, sec-61.G, F32D8.7, F32D8.13, eif-3.C, Y39B6A.43, Y53F4B.9,
Y53F4B.11, vps-22, C27F2.9, rpl-3, smu-1, npp-19, F48A11.4, pafo-1, C55A6.7, C55A6.11, tomm-20, hrpu-2, smr-1, cox-5A, rab-18, par-2, kbp-4, tba-2, C47B2.2, pash-1, fipr-17, Y48A6B.3, haf-3, F57A10.2, mes-2,
ego-2, Y53H1C.3, top-2, npp-3, wrt-5, pcn-1, pdhk-2, ska-3, rps-12, T26E3.4, dnj-9, vig-1, Y53C12A.6, sri-5, rsr-1, gcn-1, dbt-1, elb-1, Y41C4A.9, Y41C4A.11, rps-15A, polh-1, ZK795.3, ZK795.2, phm-2,
T10E9.8, T10E9.2, F53A3.7, tag-281, tag-280, rsp-4, ndx-6, eef-2, clsp-1, E01B7.2, C06H5.8, rsl-24D1, F40E3.3, Y94H6A.3, rbg-2, T22C1.12, W09C5.12, syf-3, fbxl-2, lam-1, W03F8.4, rde-2, pfd-6, ZK418.5, H14E04.2,
ttc-37, hpr-17, F32A11.1, hyls-1, hpo-9, kle-2, C29E4.12, M70.5, wht-3, har-1, let-858, Y17G7B.18, Y55F3BR.1, spas-1, isw-1, sti-1, srpa-68, srh-16, orc-5, cyb-1, F56A8.3, wdr-46, phb-2, imb-3, smg-8,
slr-2, Y59A8B.12, dnsn-1, C24H12.4, H35B03.2, tbck-1, fbxb-88, ufd-3, C05C10.5, cyn-10, rpb-11, W01G7.4, W04B5.5, W04B5.3, pqn-80, lep-2, mcm-4, Y39G10AR.32, F13A7.14, F13H8.2, ubc-7, klp-18, cogc-2, mrps-16, ilcr-2,
T10B5.3, mrpl-47, Y41E3.1, gcn-2, Y81G3A.1, cmtr-2, citk-1, zip-4, nol-58, tim-1, Y75B8A.23, pola-1, Y47D3A.1, daf-15, isy-1, lrpr-1, W02H5.2, W02H5.19, W02H5.11, npp-22, nssp-45, eef-1G, ctf-4, rft-2, rom-4,
T07F10.3, fan-1, zwl-1, dot-1.1, C03H5.5, C03H5.3, ZK829.7, sas-4, F10E9.11, F10E9.10, ima-2, C49A9.10, exos-2, mrpl-28, pole-1, misc-1, B0432.10, nra-2, lin-53, rif-1.1, F11E6.10, prx-19, spot-1, B0361.11, supr-1,
dnj-28, rpl-12, lin-54, szy-20, C18E9.5, rcat-1, eif-3.B, gex-3, eas-1, trm-2A, umps-1, vars-1, nep-26, mdt-22, clpp-1, pfd-5, exos-9, Y66D12A.10, nefr-1, sep-1, sld-2, larp-5, cav-2, micu-3, let-630,
hcp-6, ppm-1.D, Y54F10BM.13, mrt-2, mrpl-55, F01F1.3, F01F1.15, F01F1.11, cyn-3, F36A2.7, mif-3, F13G3.10, mcm-7, hpo-18, figl-1, Y45G12C.16, C13B7.6, hrpa-1, rpn-11, K07D4.2, hcp-1, mcm-2, pri-2, W02D9.2, abcf-2,
T27E9.2, cgh-1, C07H6.9, sap-140, rnf-1, ints-1, snrp-3, ric-19, pmlr-1, C32E8.4, npp-23, Y75B8A.7, stip-1, C07E3.9, enee-1, Y59C2A.2, C33C12.10, pig-1, sup-35, Y48A6C.4, cyn-1, Y54G11A.2, slc-36.4, abhd-11.2, nsph-1.2,
Y71H2AM.3, srr-10, clic-1, snr-6, Y49E10.16, sec-12, efr-3, K02B12.2, F02E9.3, F02E9.1, nduf-11, spg-7, mppb-1, fem-3, taf-6.2, Y37E11AL.3, F38A1.8, rpl-5, col-38, ppfr-2, D2092.10, lem-4, Y55F3BR.11, wapl-1, htz-1,
emb-5, acy-1, fmo-5, mdh-2, F20H11.4, utp-20, rps-19, hsr-9, cdl-1, ppm-1.A, pptr-2, mys-1, VC5.2, plp-1, F45E4.6, sop-3, rfc-4, eef-1A.1, C45G9.2, C45G9.11, vps-4, sna-2, T13F2.6, rmif-2, Y104H12D.2,
strm-1, cic-1, F53H1.4, ddx-46, prcc-1, C39E9.12, spn-4, spe-39, rnr-1, trpp-10, Y71G12A.4, exos-1, pqn-21, cye-1, unc-59, W09C5.1, H05C05.2, F54D10.5, lsm-5, ahcy-1, rpl-18A, cyc-2.1, Y17G9B.5, F28C1.1, C54D10.10,
dhhc-4, ZK757.1, let-391, sas-5, piit-1, T26C5.3, nol-6, Y51H7C.3, set-18, rpl-22, ify-1, pph-4.2, hel-1, C26D10.4, Y53C12A.3, pfs-2, agl-1, romo-1, K07B1.7, sut-6, B0511.19, ttb-1, tost-1, arx-6, ubc-18,
R01H2.8, ldp-1, C34C12.8, smo-1, K12C11.7, pir-2, vha-16, sas-6, Y45F10D.7, spd-1, Y34D9A.3, mtm-9, gtbp-1, glt-3, K08F4.3, vps-51, lin-35, cdt-1, icd-2, iff-2, F54C9.14, rsa-2, lpd-3, wshc-4, Y65A5A.2,
unc-45, rec-1, pif-1, lin-9, teg-1, mcm-10, F26G1.1, fcd-2, spin-4, rsp-3, lem-3, K07A1.17, kup-1, pold-1, Y73B3A.4, slc-25A32, gei-14, acl-2, vps-39, mog-4, F40F8.11, thoc-5, cct-6, alh-9, rps-20,
ekl-4, sod-1, gmn-1, Y75B8A.18, smc-4, F35G12.7, zhit-1, rsp-6, C33H5.13, rpl-41.2, rpl-41.1, skih-2, F01G4.4, rpl-15, K11H12.8, K11H12.1, penr-1, rpb-8, rars-1, rpt-1, Y75B8A.19, fbxc-23, csc-1, wdr-12, mff-2,
vps-28, act-2, act-1, snf-6, mtg-1, unc-61, sec-24.1, orc-3, simr-1, C06A5.3, sluh-7, hat-1, M03C11.3, Y73B6BL.29, F16B12.6, orc-1, dhs-11, usp28, mog-3, gnrr-1, sars-2, W03B1.9, cest-5.1, C01B10.9, npp-5,
F07A11.4, knl-1, C02F5.2, C02F5.10, set-2, btf-1, cdc-73, mai-2, attf-2, F09G2.2, mafr-1, hex-3, fbxb-85, tmie-1, snpc-3.4, mdf-2, nduv-3, usip-1, srd-4, Y46E12BL.2, rcor-1, chk-1, cwc-15, div-1, cor-1,
set-16, drr-2, nbet-1, Y59E9AL.36, lpd-6, dscc-1, plk-1, tipn-1, hsp-60, Y22D7AL.10, pcmd-1, dhhc-7, F44E2.9, F44E2.8, ndc-80, col-2, knl-2, scc-1, rpn-5, rpa-2, F22E5.9, F22E5.21, pas-5, cku-80, R07E5.7,
kbp-1, cra-1, K04C2.8, F33H2.8, F33H2.3, syf-2, K04G7.1, sws-1, mrps-35, mesp-1, acdh-13, mix-1, R06F6.12, lin-36, eef-1B.2, rha-2, coh-3, bmk-1, mcm-3, nssp-71, hrpu-1, ptpn-22, F28F8.9, mrpl-44, mccc-2,
rps-28, Y41D4B.4, mdf-1, patr-1, dna-2, npp-12, T23H2.3, pbs-1, K08D12.3, marb-1, F35G2.3, kin-19, tbb-1, rib-2, rpl-37.1, K02F3.2, mrpl-58, F19B10.1, madf-8, gsr-1, ndua-5, rps-3A, ifet-1, eel-1, prp-8,
bath-42, fce-2, F48F5.8, wwp-1, dhs-1, nth-1, mcm-5, F23C8.8, snr-2, W08E3.4, sly-1, sip-1, pqbp-1.1, W04A8.2, W04A8.1, rpl-37A, bop-1, metl-17, F32A7.8, dpl-1, rfc-1, pmp-3, spcs-3, K12H4.5, K12H4.3,
iff-1, coa-3, F35D11.4, cmtr-1, tag-77, mes-6, cks-1, C09G4.4, skpt-1, F48E8.8, acl-6, F08F3.8, ani-1, gldr-2, air-2, B0207.6, T26E3.5, Y32H12A.8, W03A5.2, brc-1, acs-19, dao-5, cct-8, Y55F3AR.2, nurf-1,
F36D3.1, san-1, ZC328.5, atm-1, F56C11.3, his-41, smc-5, K08F11.1, ruvb-2, T22D1.18, rcq-5, his-69, kbp-3, aspm-1, lipt-1, slmp-1, nasp-2, C50B6.3, crn-1, pqn-51, K11D12.14, F53F8.6, F53F8.5, Y105E8A.14, dock-11,
F22G12.4, C30F12.2, sel-9, W02D7.6, mig-5, cct-1, tiar-1, lelo-4, C18A3.10, rgr-1, gpr-2, E03H4.8, cpn-3, rsa-1, clec-87, prp-19, emb-1, K10D2.5, set-17, T21B10.4, aipl-1, btb-4, bath-5, F59H6.14, exo-1,
klp-13, par-5, M117.3, pri-1, F58A4.6, mcd-1, Y62F5A.12, tin-13, DY3.8, algn-10, tyms-1, suds-3, rmh-2, wip-1, larp-1, hira-1, Y38E10A.33, Y38E10A.24, mcm-6, R10E11.9, chaf-2, Y71G12B.30, rme-8, ceh-92, Y66D12A.6,
spig-16, lin-7, Y54G11A.17, elof-1, Y54G11A.9, T25G3.3, F53F1.3, wdr-5.3, mre-11, cls-3, dph-2, C09G5.7, cox-6B, nduc-2, Y71H2AM.20, gly-9, elo-1, spdl-1, snpc-1.1, ari-1.4, tmem-138, pch-2, mel-32, wrm-1, cct-5,
atf-7, F25F2.1, ife-3, B0348.10, chmp-7, Y39G8B.2, spcs-2, mrg-1, cpi-2, C37A5.7, gbas-1, K12H4.6, R05H5.3, npp-8, melo-2, atx-3, panl-2, F31E3.12, cdgs-1, mrrf-1, F57C9.4, gpap-1, scpr-1, Y87G2A.18, Y87G2A.1,
cmt-1, cox-10, puf-9, atat-2, F26G1.15, zig-11, allo-1, R102.11, tba-1, cox-5B, F19B6.1, mec-6, R05G6.5, rps-16, mut-15, fib-1, Y32B12B.2, Y32B12B.1, metr-1, nprt-1, sqv-6, Y50D4C.6, D2005.4, D2005.3, slc-36.1,
klp-19, sys-1, tcab-1, apg-1, spd-5, npp-6, C26H9A.3, app-1, ran-1, dkc-1, rps-27, picd-1, mek-5, C37A2.8, rps-27A, vdac-1, thum-1, tsfm-1, capg-2, mfsd-13.1, imb-1, cash-1, spop-1, wdr-60, C27F2.7,
C27F2.10, polk-1, gpr-1, nrde-2, atad-3, pabp-2, marc-3, vps-72, C17E4.11, vps-33.1, sdz-1, pie-1, R02F2.7, R02F2.4, col-72, aars-2, icp-1, Y39G10AR.9, fust-1, eef-1B.1, aco-2, set-26, tsr-2, cnk-1, rps-15,
F36A2.9, rbm-28, F53E10.6, agt-2, F09E5.3, hut-1, mrpl-2, rpb-6, dohh-1, let-754, C29E4.15, pdr-1, mdt-29, cyk-4, rga-4, lin-61, bub-1, mis-12, rpb-12, daf-10, aly-2, fzy-1, F12A10.8, rps-23, dpm-3,
lin-5, ska-1, Y106G6H.16, mcrs-1, atp-1, npp-18, B0546.4, F10E9.7, F10E9.5, F10E9.4, R04F11.5, R04F11.2, cdc-7, evl-18, F34D10.3, mtx-1, dnj-12, Y38E10A.22, pro-3, Y39B6A.13, ect-2, psf-3, ndk-1, cert-1, ccdc-47,
lsy-2, swsn-3, B0511.11, F21D5.7, F21D5.6, ntl-11, H06I04.3, dnj-10, W03H9.2, Y20F4.8, rde-4, cox-14, Y70G10A.4, C09E9.1, M04F3.5, C55C3.8, rbc-2, ndua-8, Y54F10AM.15, set-4, smc-3, polq-1, him-10, thoc-3, spd-2,
F32H2.10, VW02B12L.2, ciao-2B, cdt-2, T01C3.2, usp-14, pigm-1, hcp-2, atl-1, B0491.6, mrps-7, Y57G11C.3, clec-104, ciao-1, cyb-3, T06E6.1, smgl-2, Y37E11AM.2, pqn-59, gmps-1, cap-2, C24F3.2, snr-3, rsp-5, rab-5,
nmat-2, hsp-90, C47E8.4, C47E8.11, rsp-2, rsp-1, hcp-3, cdc-6, acin-1, lem-2, ssup-72, czw-1, F20D12.12, egg-5, grif-1, hrpk-1, pygl-1, mrpl-45, Y119D3B.12, rpn-3, hsp-110, spr-2, spe-47, pid-3, zyg-1,
sam-4, ddl-1, F59E12.17, cogc-6, air-1, F56D2.2, rpl-36A, nuo-1, nbs-1, C09H10.4, hpo-8, T15B7.15, K03H1.7, plg-1, npp-14, cel-1, tag-340, nhl-2, rpl-31, sac-2, idh-1, Y69A2AR.1, nuaf-1, bir-2, rps-5,
rpc-1, C42D4.18, ncbp-2, F26A3.1, trr-1, C47D12.2, sco-1, C01F1.6, rml-4, plrg-1, jtr-1, Y77E11A.7, spsb-1, thk-1, rad-51, hcp-4, Y80D4G.2, psf-1, dtmk-1, R53.4, C47G2.3, tre-1, dad-1, rpl-28, mrpl-49
